Regulator (lncRNA or gene): LINC00515 (long independently transcribed non-coding RNA 515)
Species: Homo sapiens
Database: LncTarD

Positively regulated targets (2):
- ATG14 (autophagy related 14): Multiple myeloma, ceRNA(miR-140-5p), chemoresistance(+);cell autophagy(+); PMID 30121664
- PRMT5 (protein arginine methyltransferase 5): Glioma, ceRNA(miR-16), cell proliferation(+);apoptosis process(-); PMID 31114220
